GO term: UDP-N-acetylgalactosamine transmembrane transporter activity
Species: Bos taurus
Database: Gene Ontology annotations
Description: Enables the transfer of a N-acetylgalactosamine from one side of a membrane to the other. N-acetylgalactosamine is a substance composed of N-acetylgalactosamine, a common structural unit of oligosaccharides, in glycosidic linkage with uridine diphosphate.
Identifier: GO:0005463
Parent terms: is a pyrimidine nucleotide-sugar transmembrane transporter activity
Aspect: molecular function
Evidence codes: IBA biological aspect of ancestor

Genes annotated directly (1):
- SLC35D1 (solute carrier family 35 member D1): enables, IBA
